H2AFZ (part 2 of 4)
Homo sapiens, Harmonizome dataset ENCODE Transcription Factor Targets

H2A histone family, member Z. Histones are basic nuclear proteins that are responsible for the nucleosome structure of the chromosomal fiber in eukaryotes. Nucleosomes consist of approximately 146 bp of DNA wrapped around a histone octamer composed of pairs of each of the four core histones (H2A, H2B, H3, and H4). The chromatin fiber is further compacted through the interaction of a linker histone, H1, with the DNA between the nucleosomes to form higher order chromatin structures. This gene encodes a replication-independent member of the histone H2A family that is distinct from other members of the family. Studies in mice have shown that this particular histone is required for embryonic development and indicate that lack of functional histone H2A leads to embryonic lethality. [provided by RefSeq, Jul 2008] (NCBI Entrez Gene Database, 3015)

Link: http://www.ncbi.nlm.nih.gov/gene/3015
Set type: transcription factor
Association: target gene-transcription factor associations by binding of transcription factor near transcription start site of gene
Measurement: transcription factor DNA-binding by ChIP-seq

Genes, continued:
IFT22, LINC00525, GNB4, GAPDH, ATN1, DMTF1, GMFG, HIF3A, CYTL1, CCDC83, FBXL3, CDC20B, CGN, KHDRBS2, BMS1, MIR4717, KIF4A, DRD1, KRTAP10-8, C14orf39, BAMBI, LOC554223, KCNC2, LOC100288181, LINC00526,
FLJ36777, IFT52, EPB41L2, CABIN1, ELMO3, ADAMTS1, KRABD1, MIR3123, KCNE3, F5, MCHR2, FLJ33581, ELAC2, BMP6, LOC100507557, KLHL22, GAB4, MIR138-2, ING5, HMGB3P1, NALF2, GPRC5C, MIR4666A, GALC, AGR2,
CDH8, FUBP1, TMEM250, DAND5, LBX2, CNFN, LINC00160, EPCIP, MAFB, ELAC1, EIF2AK4, MIR1253, MED25, BMP8B, KRT72, HILPDA, CEP41, ACLY, KNTC1, KRT18P55, MIR3908, KIAA0408, FBLN2, MIR3925, DYRK2,
DEFB128, B4GALNT1, C20orf203, CEBPZ, GAD2, LOC285768, CHST8, DUSP4, KMT2D, IFI16, FNDC7, DUOXA1, ANAPC2, COPS6, FNDC1, MAST4, FMR1, FLJ22184, MIDN, MACROD2, ECT2, AKR1E2, CS, EI24, BLOC1S5,
MIS12, MIR1470, MAF, TLCD3A, EFCC1, C10orf120, LINC00304, GNA13, GCSH, ABCG5, KCNH5, GCOM1, C11orf24, MIR4314, FURIN, EDEM3, ACTMAP, DPCD, DNAJB12, FOXE1, DIRAS2, LIN7B, KLKB1, LOC1720, MIR4729,
FLVCR2, HHIPL1, ARHGEF38, COL16A1, LZTS3, MIR3939, LOC340357, CETN2, HLTF, MMP10, CNOT11, EPX, CYP2B6, KLF4, MIR4529, ECE2, MIR4677, DCAF12L1, EHMT1, ATXN7, APOBEC3D, DENND6B, CIRBP, EFL1, CCDC9,
BAZ2B, DLGAP3, C9orf72, ABCD3, MGME1, ERMP1, FLJ45079, HOXC5, LOC728024, HSFY1P1, GAPT, ACAT2, CHMP4A, AKAP17A, MIR330, LINC00239, KRTAP10-5, FAM13A, ANKRD20A8P, LYSMD2, C9orf50, MITF, CR1, B4GALT1, FBXO22,
HNRNPAB, CHTOP, IQCE, FCRL2, EBPL, LINC03040, FIBIN, FAM241B, MIR4675, ASL, EGLN1, GPR68, FBN2, FAM53B, HINFP, DNHD1, FTLP10, HDAC6, C14orf132, PLEKHG7, FGF10, LOC339529, BEND7, C3orf22, MIR4777,
DCAF4L2, CIITA, CHD1, ELMO1, FBXO43, CPN2, EME2, C3orf49, FIGLA, COPS8, CDRT4, ADGRD2, LOC642236, C16orf46, HES6, FANCB, EIF4G3, CDH24, ACTL6B, GSTM2, DPM2, HOXD10, IFNE, ANKEF1, HTRA3,
GAL3ST3, HDAC5, HTR7, FDFT1, ARFRP1, FUT1, HSD3B7, IFITM3, BNIP1, FAM24B-CUZD1, BRF2, ACAD9, KDM1B, MIA, FAM86FP, GNAQ, ARMC2, MIR4780, CNGB3, CLUL1, FAM43B, PKD1L1-AS1, MIR302A, BAG4, C8orf74,
CATSPERB, CFL2, AK3, ATP5PF, KANK3, CCR9, ANG, CYLD, CDT1, GUCY1B2, EBF2, IL7R, AMZ2, APOO, AKTIP, ARMCX5, DEGS1, BCRP3, MCAT, ALDH8A1, APOBR, LOC554206, EIF3I, KPNA3, FIGNL1,
LOC100507091, MGST1, IL3RA, HELLS, ENAH, C2CD4A, EAPP, KHSRP, B3GNT6, DERL2, LINC00474, LDB1, GGT5, BDP1, ACOX3, CHGB, MARF1, LGALS9, GDPD4, ITK, GRIK1-AS1, MAN1A1, KHDRBS1, ADAM17, CDCA7,
CUL7, FICD, MIR3651, EPHX3, IRF2BP2, COQ10A, CLDN8, MC4R, LOC100128239, AKR1B15, KCTD10, FAM9C, CCDC198, GTF2B, LURAP1, CWF19L2, CYP26A1, ADM, EDARADD, BCL2L1, ACAP2, ANK1, ABCF2, IFNA6, COL4A6,
KLHL25, CCDC181, ATR, LINC00114, LOC284632, F13A1, E2F6, ASPM, MIR1244-2, ATXN8OS, ANP32CP, CA12, CPLX1, MED26, MMACHC, MIR3146, BEND4, LOC644172, METRNL, MIR4466, CDC42EP5, BAG2, CBR3, BCL2L11, ARNT2,
ADAM15, BMP10, LINC02167, LOC283070, CDC34, GSTO1, GCLC, LOC389765, CAPN1, HOXC12, LILRA4, LARGE1, ACSM3, CAMK1D, FBLL1, ACER1, AKR7A3, CXCR3, KLRG1, CDHR1, DLEU1, CRYGD, CANX, CADPS2, PAX6-AS1,
GOLPH3, GOLM2, MIR4720, LINC00113, MCRIP1, CHRD, ADAM23, CALML3, KLHL27, LIF, RUMY4, ACVRL1, METTL15, LINC00299, GNL3, DENND5B, RLIG1, CTF1, CXCL1, ZNF22-AS1, CLASP1, DHRS7, DUSP19, IVD, ACTC1,
KEAP1, MGAT5B, MIR218-1, DOK7, IL36RN, DHCR24, EIF2B4, CD200, FXYD6-FXYD2, TOGARAM2, MIR3924, CLIP3, DIPK1A, C2orf42, COX11, ARHGAP33, LOC730668, HOXA9, FBXO15, ARHGEF18, ARID2, ERC2, CELSR1, BTN3A2, LOC202181,
UTP25, ADAMTS7, TEPSIN, B9D2, APOM, CPAP, LHFPL1, MIR4706, FOXI3, MIR492, LOC494127, LOC441242, KLHL42, ADAMTS16, HOXC4, HS3ST4, LOC100507346, KLKP1, C2CD4D, FAM66E, CBX3P2, FAM169A, IRAK1, CEP55, MED11,
AGTR2, FPGT, AIM2, MIR4772, L3MBTL3, HSDL2, AGPAT4, MAP3K8, MIR4330, MLLT11, CCDC175, CIB2, FAM9A, HSBP1L1, ALDH7A1, CCDC7, C4orf46, CCDC33, ACSS2, LCLAT1, KAT7, BTNL3, LACTB, H2BC12, MAZ,
FBN3, BTNL9, MIR379, IQCK, CERCAM, GRIPAP1, HPCAL1, IPO9, AKAP19, LOC100506274, CCDC13, FAM86DP, ANKRD34C, LINC00323, B4GALT6, ALOX15P1, ARSB, LOC100130673, ANP32A, LOC729970, IFITM5, MIR3142, MAOB, ATG101, MBTPS2,
KCTD4, IFI30, MIR3914-1, CEP97, APOA1, HSP90AB1, H3-5, AKAP7, IL1RAPL2, LRIT1, CEP72, ATP13A2, ASB13, HRK, GFAP, ITFG1, GFPT2, MIR190B, CDC27, LYZL2, EPHB1, ATAD3C, LOC401463, MIR4327, LINC03147,
CXorf66, CCDC166, MIR4712, IKBKE, CEP162, MIR23A, MIR548B, CMTM2, JDP2, ALG6, GHR, ATXN2L, LRRC10, CENPBD1P, ENOX2, MASP2, COLEC10, MIR191, KNOP1, ANKRD13A, ARL4A, DYDC2, EXTL3, CCDC180, CA5BP1,
GABPA, CRISP2, LSM5, ADRB3, IGHMBP2, BASP1P1, AXIN2, ARG2, DYNC2LI1, GPR34, INCA1, KIF3C, BLOC1S3, HTR3B, CC2D1B, CHAF1A, IMPA2, CDHR2, GLO1, MEAF6, COPA, CCS, MIR3942, BRPF3, CST8,
ISCA2, CDCA5, CRYZL1, HAO1, LOC728323, ELMO2, DSC1, ADAM30, CDH3, MYRF-AS1, FRYL, HMCN1, CNTNAP5, CCDC9B, KCNIP2, CFAP43, APOC4-APOC2, BUD31, JUNB, MIR7-2, ACTG2, DNAJC14, CTPS2, CDK11A, CSNK1G1,
EED, FILIP1L, DEFB108B, EGFR, DPH7, GNLY, FKBP14, CD46, GPT, ASPH, LDLRAP1, DHRSX, MIR600, LMAN2, DKKL1, LOC148413, MGAT4C, FASLG, DNAL4, MIR4773-2, HSP90AA1, CUL1, HSPB2, FLII, MIR1184-1,
ADGRL3, C5, AMOTL1, FOXO4, CRH, BRWD3, CSTPP1, AOPEP, GSK3B, LRATD2, FOXA2, KLHDC10, BCAR4, LOC729739, APOD, IMMT, GRM3, CHRM5, LIMA1, ARGFXP2, ITSN2, DACH1, MIR1184-2, EPGN, DCLRE1C,
ABCC4, FTX, CXCR2, EBP, ERC2-IT1, AIF1L, KHDRBS3, CIDEC, LOC100132146, GLI1, MIR4470, LOC340074, CHID1, KLF10, GSTO2, SLF2, KLHL26, MIR4441, DPT, KCNK16, DUSP28, LOC100131635, CD300LG, MIR522, FAM163A,
GATD3, LSS, KLHL20, CYP3A4, KCNK18, DKK1, GNB1L, MET, HMGCS2, KRT6A, GNA12, MIR96, DNAJB9, EPB41L3, GMPS, ATP13A5, CTBP1, BTG2, HOMER1, EMP1, ANKRD45, FLJ46066, CES1P1, H2AZ2, EVPL,
KANK1, LOC440173, APOBEC3A, KIAA2013, EEF1E1-BLOC1S5, CDNF, LOC113230, FRMPD4, BNC1, COMMD9, FAM110C, MAP3K19, GOLGA3, KCTD2, ASXL3, ANKLE1, LYAR, BANF2, LOC730159, MRM2, CASP5, FMO1, GET4, LPCAT3, HERC4,
LMTK1, FBXO27, H1-3, C1orf56, METTL21C, GPR160, GJA1, DHX58, FBXO17, AJAP1, CCL2, MIR128-2, CFAP96, ASTN1, MIPEP, CDC26, COL6A5, HSPB3, ADCYAP1R1, KISS1R, CLEC16A, EMC9, AP4B1, CBY1, ARID4A,
GPR6, MIR875, IREB2, MIR320B1, CRYBG1, HEATR3, MIR4796, ADCK5, BTF3, GRIK5, GDPD5, ENG, HOXA6, DNASE1L3, MAP2K6, MIR449C, B4GALT4, APOL5, DCANP1, ERGIC1, AGT, HMGN5, CA4, COL15A1, ADAMTSL2,
ANKRD54, HMHB1, COPS7A, CALHM6, CCNQ, C19orf81, GTSE1, MIR1283-2, IKZF3, FLYWCH1, CLIP4, HDAC4, PPP3CA-DT, DDAH2, BORCS8-MEF2B, CACUL1, GARIN1A, LOC100507443, CIDEB, CLTC, LIPK, COASY, CDC42, ILF3, EXOSC8,
CELF4, GNPNAT1, MIR181A1, MIR212, CEACAM5, CFAP68, ABHD3, MARCHF4, CST1, HS3ST1, H3-4, F2RL2, HNRNPM, MED19, C4BPA, FAM20C, LOC284009, LORICRIN, MIR22, ESR1, ELMOD1, ING4, ANO2, CSTL1, ANO5,
CLEC11A, KIF20A, IFT43, E2F5, KLHL30, DNAH11, MIR192, CALHM4, RUBCNL, FHIP1A, MIR4770, BRI3, DKFZP434J0226, ALDH1A3, MAL2, AFDN, FFAR3, CAPSL, FAT1, HLCS, C19orf44, BMPR1A, CEP250, LOC100505549, KRTAP25-1,
EZH2, ANXA4, LOC728752, DPY19L1, KCNJ10, ATP6V1B1, C22orf15, GTF3C4, ALAS2, IL32, CEACAM18, FAM81A, EML1, COX20, INPP5D, AREG, DUOXA2, DSN1, GART, LINC00307, C3AR1, MEF2A, ARPC1A, LONP2, ANKFY1,
ARHGEF33, ASIC1, HPGDS, C10orf88, CD151, MIR676, CFL1P1, IL15RA, CADM4, KBTBD2, GRN, IGFBP3, GCHFR, DLL1, CKB, DDHD2, HTR4, MIR4472-2, IL11, FAM227B, LDLRAD4, CLK4, GJB1, IFI44L, ACVR1B,
KRT33B, SHOC1, LMO7, MIGA1, CD200R1L, DDX23, KLF3, HEATR5B, DDX50, FIBP, MAGEB1, CRLS1, CLPS, LUZP2, ATF6B, ARHGAP11B, LOC728989, ARID5A, IGSF1, CD70, KIAA1217, HCAR1, GCA, DRAXIN, MIR99B,
FGF8, FCRL6, HOXB2, ADAMTSL4, CRIP3, CNDP2, EML3, CHST14, MLH3, MIR378D2, LOC100287015, MIR337, CHD2, ANKRD42, IL21, CFP, ARV1, BIN2, MIR3186, MIR187, CLBA1, EMC7, MIR3178, ANAPC1, GRM1,
CTDP1, AJM1, FRMD4A, MIR3978, GOSR1, AKNAD1, MIR4693, ADORA2A-AS1, DDB2, CLCN3, MIR527, MLLT1, MIR2114, PRECSIT, MKRN2, MLC1, ABL1, LINC02870, FAM151A, LRIG2, LOX, KIF24, IRX2, FBXW8, MIR764,
C17orf67, AGPAT4-IT1, HCG11, FPR1, GAS5, DCST2, AKIRIN1, MGAT1, HEYL, DNMBP-AS1, GSTM3, FFAR2, CCDC80, DNAJC19, HMX3, C12orf75, ACOT7, ASCL2, EDEM2, FGF5, LOC100500773, IGSF3, ARHGAP6, FAM120C, ESPNL,
MIR519A2, CFAP45, CEP112, HSCB, CUEDC1, GAK, ASPRV1, BTN2A1, H2BC11, CT62, ARL6IP5, DHRS13, CFAP77, CCDC62, BANP, BUB3, GABPB1-IT1, IFNA13, MEA1, CDH13, MIR301A, CALD1, ELANE, LBR, KBTBD3,
MIR3622B, MIR548G, BASP1, KRTAP12-2, AMOT, CYP3A7, LPCAT4, ERBIN, LOH12CR2, C9orf163, ECH1, DNAJC25-GNG10, HHATL, MIR425, CACNA2D1, C11orf71, DHPS, FOLR2, KLHL12, MAGOH, ELOVL6, ATG5, GALT, MARCHF5, AMER2,
MIR130B, LRRTM1, MIR507, HSPE1-MOB4, ARL9, CDH16, KRT40, CXorf65, MIR1204, MIR216A, LY9, ATP2A3, ERRFI1, IHH, ABHD12, KIFBP, LOC100506474, DIRAS1, MIR4476, ATF7IP, KCNA5, LOC285847, DEFA5, ART4, HSPE1,
KAZN, CBX5, ITGA7, MFNG, CAGE1, CFHR5, C4orf36, LOC100268168, MIR150, GOLGA7B, CLPSL2, DTWD2, AGPS, MIR1272, RPP38-DT, CATSPERG, SLC67A2, HAND2-AS1, CA13, CLEC17A, IQCJ, APOA4, GPR18, CTSW, HSPB7,
ATP11B, COLEC11, DYRK1B, ESYT2, ANKS1B, FAM110B, BIRC6, MIR4311, DAP, LMNB2, MIR4734, KIF6, HERPUD1, JMJD7-PLA2G4B, AGMAT, CRNN, EIF2A, BOD1L1, NRAD1, CPSF7, IL38, CYP1B1-AS1, MIER1, CDC42EP4, ERCC3,
DGKA, CDC42EP3, ENTREP2, HAVCR2, CDH2, FDX1, CEACAM20, CCL17, MAPT, ACTR3C, AIMP1, ABHD4, DTX1, MDGA1, GPATCH11, BCLAF1, SHFL, ALDH3A1, BHLHA9, AVL9, EPHB6, DVL2, GATB, MIR4493, COA8,
HEXB, MIR1539, JCHAIN, MIR4434, ANKRD20A4P, LINC00589, LINC00612, AARS1, DRP2, CHRNB4, CLDN25, C5orf24, CSE1L, KDELR1, ACIN1, MIR1238, HINT2, MIR4653, HIF1AN, MARK3, HOXA1, LOC145845, LRP11, CCDC126, RTL8A,
LRRCC1, FZD10, BACC1, DCTN5, COL3A1, MGC27382, ATXN3L, MIR4633, L3MBTL1, CARD14, DDX49, AKR1C4, AQP1, MIR4486, MIR4705, GJA5, GMFB, CEP295, GON7, ACADM, F7, KCNK9, LIN28A, ASPG, CYSRT1,
ADRA2A, GNG8, CLDN7, CLEC4GP1, KCNT2, KRTAP10-12, SPMIP4, H2BC14, CALR, DDX27, ADRB1, HAPSTR1, IKZF4, GP1BA, DHX37, CLEC5A, ANKAR, SHLD2, LINC00336, GNG7, HCG18, COL4A3, MIR4719, EIF4A2, KIAA1210,
FLVCR1, GLIPR1, ZNG1E, MIR621, BST1, ITLN2, BICRAL, MIR4469, FGD4, KRT34, GPD1L, ACTR3B, LINC01630, FBXO46, EXTL2, CCT6B, GABRG2, GASK1B, MARCHF1, FLJ33534, ACCSL, ACOT2, EEIG2, FAM86C1P, GPS1,
ARGLU1, FYB2, CPXM2, FAM50B, ANAPC5, COL25A1, ANKS3, CUBN, DNAAF8, GTPBP10, HOXB7, HAMP, GPD1, CIRBP-AS1, HTT-AS, CAHM, MAN2C1, COTL1, CDCA2, MTLN, C9, CXCL3, LMLN, CHI3L1, GLYR1,
FLACC1, KLHDC8A, GALNT10, LOC729506, ID4, FABP5P3, CUL9, C16orf54, MIR4663, ELSPBP1, AIFM3, HYLS1, LIN37, LOC100507651, ACTR6, MIR134, CXCL10, LRRC24, GBA3, DEPTOR, BEND3, LDHB, FABP5, MED21, LOC154761,
C8orf34, FCHO2, CORO1C, HULC, LINC00221, ATP2B2, CDKN2AIP, EIF4E3, FKRP, LINC00696, IGDCC3, C8orf82, CSRNP2, HGF, LINC02915, MKRN1, MARCHF6, KCNK13, CGB1, LOC100533997, CHI3L2, IP6K3, CYP51A1, ARFGEF3, MIR1286,
FAM138E, MIR4659A, DHX15, MIR4254, CBX3, DPP4, CMTM4, KPNB1, MIR3656, ADAMTS20, DRAP1, MARCHF9, DSTYK, CCT6A3P, APEX1, ACTR3, ARAP3, ASCC2, CARS2, CGB2, GJD4, EPB41L1, HPS4, FKBPL, LINC00615,
CCZ1B, GRAMD1A, HPS5, GLP2R, H2BW1, AQP8, CLECL1, EIF2B1, LINC01547, DPRXP4, BCHE, ARMC10, MAGEC1, AFMID, ANKRD30BL, CDH12, MIX23, KRT31, CHEK2P2, CCDC57, GPX4, GMIP, AADAT, AMPD2, CLEC7A,
ELP1, MFAP5, KRT4, MIEF2, FOXL2NB, CD1A, ISL2, SACK1C, KRT6B, ANKRD33B, LOC440117, CAST, ESAM, CMYA5, POGLUT2, ATL1, COL28A1, GTF2H2C, LRTOMT, ASNSD1, ATP8A2, EPN3, GALM, GABRB1, DAB1,
LPAR4, APEH, MMP1, COL2A1, HMGB3, EIF4E1B, HMGCR, KY, ANKRD12, ATRIP, LOC151475, ARL5B, CDC23, SPRING1, MAPK4, ADCK1, GTF2H5, ENPP2, TSLIG3A, HDGFL2, ARRDC3, KRTAP21-2, AP2A1, LOC100505715, MIR208B,
KHNYN, AKR1A1, FAM3C, CHRNG, ARHGEF9, MCOLN1, DTX3, DCXR, INSM1, LAMA1, CCNC, EIF2AK2, GCK, JKAMP, FTSJ3, LOC646762, INSIG1, IGFLR1, DGCR6L, HMBS, CXorf58, IGSF23, ACVR2B, CDKL3, IL9R,
CA10, CDH11, C8G, FNBP1, LYRM1, KRTAP1-3, FEM1B, KCNK12, AHR, CFAP36, KLHL35, IL21R, KATNIP, HK2, CCT7, CILK1, HOXC10, LOC727896, ATP9A, AMER3, ALG10, LZTR1, ATP5PB, MIR4721, FBXO30,
KLF7, GGCT, LPL, FANCL, MICOS13, GDF1, CCDC167, LINC01587, ABCA8, EVX2, GPKOW, FER, MIR4756, CDC37, CH25H, CACNA1G, HLA-E, MIR4785, EPHA2, CCDC146, AATF, ISOC1, ARMS2, AZGP1P1, MIR3150B,
GGNBP1, COA6, CRYAB, KLHDC9, ALDH3B1, GGT7, CREB3L1, ADPGK, LYPLAL1, GPR137B, MIR1203, MIR4300, FRAS1, H2AJ, IFNK, NOP53, MAFF, AP2B1, TLNRD1, MIR3662, PUM3, GUCY2F, CKLF-CMTM1, CYP2S1, POU2AF2,
MIR135A2, CD55, DCAKD, FKBP5, DRC11, CDK9, KCNG4, KLHDC4, DBN1, GPR37, LILRA1, RIOX2, C15orf62, ACAA1, DCAF5, MIR4727, TIMCC, AARD, KCNAB3, H2BC21, EYS, C2orf78, GRAMD2B, FUOM, LOC440461,
LOC400927, AKAP10, CORIN, DZIP1L, BBS9, BORA, ARHGAP30, ERICH4, ATE1, FMO2, AAMDC, ACAP3, CPNE5, DDX47, LOC100288637, LOC401134, CLCN2, IGFBP4, C19orf33, APOBEC3H, EPN1, IPMK, CYB5R5, BSPRY, FARS2,
LOC100190940, GOLGA5, ANKRD29, KLF6, EPHX2, FAM216A, LOC100130992, LRP5, CHAD, CD300C, EVPLL, CASKIN2, CDON, DUS2, ARMCX4, LINC00163, MIR3918, EREG, LRRC25, GET3, MIR4690, TMEM131L, C1QTNF5, ADH6, GUCD1,
LYZ, ADRA2C, DCAF6, MCAM, ADCY4, ITGA4, LINC00242, COQ3, DPH3, LOC100271832, DNM1P46, DDIT3, MAP1A, CNKSR1, EIF4B, ACD, LRRC57, DEPDC1, ALKAL2, CD209, COX14, GLIPR1L2, MCEMP1, MIR3153, APOBEC3F,
KIAA0753, GOLGB1, APC2, ILDR2, ID1, MAP4, BCOR, KLK12, COMMD7, ARHGAP15, GRIN1, MIR1184-3, MGAT5, DMRT3, DET1, GUCY1A2, ISLR, AVPR1B, EFEMP2, CRHBP, CCDC81, FN1, LDB2, LRRC1, CAMSAP2,
KIAA0232, GNRHR2, MARCKS, CFHR4, BRF1, CBFA2T2, ALDH1L1, CALML4, GPM6A, EFHD1, MIR155HG, KPNA1, ESRRA, ERCC8, CT45A1, CD74, HMGCLL1, MIR4460, DIO3OS, ANKRD52, CBX6, CLDN1, ATP6V1F, TEKTL1, DYTN,
DIP2C, MIR4269, HPN, KRTAP20-4, MIR3202-2, GRIN2B, MCM5, CFI, GSTTP2, MGC45800, CREB1, LGI2, HMSD, FAM149A, MIR516B1, B3GALT5-AS1, COLQ, ENTPD4, ANKRD11, DCUN1D5, CPM, DNMT3L, ANXA2R, AMIGO2, C15orf61,
LOC100289511, LIPF, MEST, MCFD2, LUM, MIA-RAB4B, DHRS9, LGMN, HNRNPF, DPM3, CCR3, FNDC5, CD38, GRIN2A, ANXA2P3, FOXK2, MIR3622A, LINC01194, LOXL2, CCDC61, DNAJB14, LOC100506688, ARTN, LINS1, CEP63,
MIR188, MAT2B, EDF1, TAFA4, IGFBP2, GNL2, DCAF4, CLEC18B, HIF1A, COL5A2, HMBOX1, ENTPD3, KDSR, CSNK1D, ETFBKMT, AGTRAP, IL17RD, JUN, GABRG1, CDCP2, LINC01555, FOCAD, ITGAL, MIR3124, MIR92B,
DNAH3, HSPD1, DNAJC7, LY6S-AS1, FGF22, KIF7, ACAT1, AMACR, MIR206, COL1A1, ABCA9, COX4I2, CARD8-AS1, CLDN9, CMC2, CCNB2, MCM10, DHCR7, ATL3, MIR183, CDH26, FBXO38, CHRNA9, FOXP1, PSMA3-AS1,
CAAP1, PEX39, C9orf40, AGXT, GRK6, ACSBG1, STMP1, METTL4, MIR4792, GHDC, BLZF1, LOC440600, LINC00102, MIF, GABARAPL2, GLIS3-AS1, ERMN, LOC643623, MEFV, KCNS1, GLRX3, COA3, COMMD5, CFAP52, COPG1,
LANCL1, HAX1, MANEA, CYB5A, ADGRL2, IL13, HTR6, EIF5B, MANEAL, CAMSAP3, LINC01588, DCHS1, ENDOG, CNNM3, GRIN2D, COL12A1, FGF23, IER5L, GPATCH2L, FKBP15, CSAG1, CRTAP, RELCH, MIR320A, CCT6A2P,
ESPN, FAM184A, FAM86HP, BNIP5, CD79B, KRTAP10-11, CYP11A1, C1orf174, IL9, DNTTIP1, E2F3, ACTR10, IRF2BPL, H1-10, ABCB10, MIR4683, A2M, ABRACL, MCRIP2, CDC42BPA, INO80, CORO2B, KTI12, CREB3L3, BAGE2,
FABP3, LOC100506422, ADAMTS10, CREB3L2, PAK6-AS1, GARRE1, MAB21L1, INTS4P2, ANKRD13B, KRTAP5-7, SLC60A1, ARCN1, MAP10, CSTF3, CYP19A1, EXOC3, GABRA6, BTD, GALNT7, BRI3BP, LDLRAD1, FNDC9, ASAH2B, DIS3L2, EIF4E,
LOC100506172, KRTAP4-3, MIR4423, ADD2, HCLS1, EXOSC2, MINK1, INO80E, DHDH, HERC6, COMMD3, JPT2, AP2S1, MIR554, CUL5, LOC100507462, CPOX, LOC729609, DOCK6, CDX2, CFAP263, KTN1, LOC145474, LOC100289561, LINC00487,
FADS2, ILDR1, KLF14, FITM1, GNAO1, MIR718, AGPAT1, ABCC6, GSTM2P1, LEF1, ACP3, GALE, EIF4A3, CLN5, KIF11, FAM76A, KRT2, MIR214, NCBP3, GOLM1, ACP5, CCNB1IP1, GRM5, CNTN1, EBF4,
IMP4, ANKS4B, KIRREL3-AS3, LOC100507351, CHFR, ASPHD2, CIPC, AMZ2P1, CDK5R2, FKBP1A, BCRP2, CPEB3, BEX1, HKDC1, CENPM, MIR4747, CASP8, IVNS1ABP, CNR1, CYREN, MIR4643, LOC100506497, EPDR1, SHISAL1, FOS,
MIR526A1, FRG2C, AGPAT3, MIR194-2, EMILIN3, ASB9, FER1L6-AS1, ASB9P1, FRG1BP, CDK14, PAXX, CHGA, GCH1, ISY1, LACRT, GPSM1, CASP10, NDUFAF8, GM2A, CSRNP1, AAMP, BTBD7, HSD11B1, ESYT3, CHMP4C,
LSM1, CDC5L, MIR4298, ERBB2, IL12A, FBXO3, KRT26, KYNU, MIR382, C9orf43, MIR519A1, DIAPH1, KRABD2, CELF2, CHMP1B, MARCHF2, HAAO, C10orf67, KCNJ3, EPHA8, LINC00309, AFG3L1P, IGFL3, FANCI, H4C1,
GIMAP1-GIMAP5, MFSD12, MAP3K4, MIR486-1, CTRB2, DIO3, MIR670, EPHA5, ITPKB, ADA2, ACOXL, ARID4B, ABRAXAS1, FLRT2, KIAA1549, GLP1R, DCST1, EIF5, ERN1, FBXO21, DYNAP, MIR520H, AQP4-AS1, ABHD5, KLK4,
KLHDC8B, MIR4420, ARFGAP3, SACK1A, POFUT4, MIR550A1, ATP6V0B, CNPY1, CRACR2A, FGF1, DNAJB5, ARHGEF25, METTL17, GDAP1, INO80B, HAUS3, RBIS, COQ5, DNAAF4-CCPG1, IDO2, FBN1, GTF2A2, MAN1A2, MGAT2, CLDN16,
HK1, ELL3, AMN, GLRA3, MIR4739, FAM86B2, IGF2-AS, ASF1A, KLHDC2, LOC283710, FABP6, ADAMTS17, BORCS8, MIR4789, CPNE1, SPACA9, MIR4424, ID3, HCN2, FAM177A1, CSGALNACT2, FOXN2, CRYL1, CNOT6L, IFIT1B,
CYP2D6, ARMCX1, MIR148B, HIBADH, DHX35, GATAD2A, CCDC28B, KLRC4, LOC100131257, CD36, KCNN4, GTF2H2C_2, LRTM3, IGSF9B, DEFB118, ATP2C2, SHISAL2A, ALOXE3, GPR82, KRT16, LOC100130238, LYZL6, LOC100499484, COQ2, LAMC2,
IQCJ-SCHIP1, BDNF, AVP, BCL2L13, GJB4, LINC00486, KRTAP27-1, BZW1, AQP5, KRT27, KANSL1L, LMBRD1, FUT9, MIR1292, IRAK4, H2AC13, FAM78B, MIR4794, MIR4776-2, CFAP410, HLF, CCNK, MIA2, IMMP2L, CHST5,
MIR572, ABHD17B, KBTBD6, APOBEC3G, BDH2, DCUN1D3, HDGFL1, ELAPOR1, IFRD2, METTL14, SVBP, LCN8, LGALS8-AS1, KLK15, IKBKB, MED13, ARSG, CHRFAM7A, F2, INTS6L, DDIT4L, HSPG2, DKK3, MIR3973, MIR4461,
CENPC, CD59, LIMS2, MFF, CLCN7, C10orf105, MIR1225, CCDC40, AGA, ALOX12, C1QTNF2, BICD2, CCDC60, CPLX2, APH1B, CDYL, FERMT3, B3GNT9, CCPG1, AGFG1, MIR3064, MIR1915, ACYP2, CBX1, ANKRD24,
DNAJC13, ISCA1, FOXC2, DERL3, GYPC, IPPK, LGALS8, ENO1, DOCK10, CARD16, FPR3, GLIPR2, LOC731424, HLA-DPB2, DNAJC10, CKM, CFAP206, LOC100128398, ADRA1B, ATP5MG, MARS2, CRB1, HSPA7, LMOD2, CDK20,
APMAP, ABCB4, ATG16L2, EFNA5, CCR4, CTSS, GTF2E1, EDN3, H1-1, MIR548AL, HAUS1, CNTN5, DIRC1, HOTTIP, MIR4726, DDX10, GCC2, LYZL4, FAM186A, H1-10-AS1, CFAP91, IRF5, DCBLD1, KCNMA1, KDM4B,
IFT38, FAM133B, APOH, CCDC88A, KRTAP15-1, GDF15, BLMH, MAP2K3, DNAJC2, KCNH4, CLIC3, ANKRD20A9P, IFNL1, DLC1, KRTAP16-1, CFAP20, LGALS16, PRDM10-DT, MIR4492, AEN, MIR3199-2, GPR137C, BLM, LCMT1, FRMPD2,
ACOT13, FBXO31, LINC01011, PIERCE1, LOC440700, HECTD4, DNAJB6, ERI3, FAM225A, AMPH, IGFALS, MIR548O2, MDM4, HNRNPA1P10, DOCK8-AS1, GPR151, CX3CL1, LRWD1, C16orf82, DTNA, C1orf162, E2F2, ENTPD8, ZC3H11D, CCT8,
HFE, ATP6V0A1, BMP8A, LOC100507250, ATP5F1B, ADAM18, DUOX2, CCSAP, ATP6AP2, GUSBP4, ATP2B3, KCP, FABP4, GPR27, LOC100130880, ACTN4, MIR196A1, CLLU1, GBX1, AOC3, IDI2-AS1, ATP13A1, CCDC15, ILK, HSD11B2,
ZBED8L, CHPT1, LIN52, DPEP3, AADACL3, COPS7B, HOTAIRM1, MIR3945, JAM3, BBS2, LINC00310, FAM187B, KCNH1, FGFR4, CCDC125, CYP1A2, LGALS9B, CCDC85B, FCGR3A, CRELD2, CCDC162P, CXXC1P1, LINC00244, FXR2, LOC100270746,
CD81, CCDC142, ERLIN2, ITGA1, LOC100506844, FMNL1, MIR31HG, HOXB4, CCDC39, HAS1, CADM1, EP400, H6PD, DERL1, FLJ16779, LOC100507053, MCOLN3, MIR1208, CCT6A, DOCK11, EFCAB5, TRAPPC14, GNRHR, KRT80, BPNT1,
DLG2, FAM216B, MIR1293, ANAPC10, IPO5, FLVCR1-DT, GXYLT1, IRX4, CXCR4, CCDC85A, CAV2, FOLR3, DDIAS, ETS1, CFAP92, GLT8D1, C21orf91-OT1, LRRC4B, LEPR, MIR1185-2, KDELR2, LRRC10B, CCDC92, FAF2, ERVK13-1,
DGKE, EXOSC7, MIR514B, CORO1A, MIR3648-1, LIAS, EEF2KMT, LOC100288069, MIR4715, DNM2, CLEC4M, C1orf198, MAPKAPK2, COQ9, CLEC2L, EEPD1, LINC00685, ASCL4, MIR498, GYPB, DTX3L, RUBCN, CDC20, FAM217B, MEOX1,
GNPTG, EIF3E, LOC100288911, MIR4252, HJURP, PHETA2, ARC, ASF1B, FBXO39, DNM3OS, MCEE, HTATSF1, HNRNPC, METTL2B, FAM110D, MICU1, CACNB1, MIR638, LY6D, ASCC3, FKBP3, FREM2, IL1RAPL1, C9orf78, LOC100288748,
ACBD4, LURAP1L, LOC148696, LSP1, CARMIL3, ANO6, GPBP1L1, CHRNB2, APBA3, MEF2D, ABRAXAS2, CENPO, EID1, JPH3, BRAF, KLHL36, GRB14, BACE1, LOC400958, LHX2, MIR449A, MAPKAPK5-AS1, MIR494, ACCS, MIR1827,
GSE1, INKA2, GJC2, GAB3, CXCL12, FCHO1, DIP2A, AHCYL2, CCNI2, DNPH1, H1-7, LMO3, MIR4427, CDKN1C, DOCK5, LOC100129917, C2CD5, CLIP2, MIR4801, KCNMB3, GIN1, CRABP1, ANO7, CERS6, DELEC1,
CCP110, GSTT4, MAP7D2, CASP9, C5orf52, CHCHD3, LGSN, FCGR2C, KATNB1, HAVCR1, GNS, LILRP2, ADCY9, ENTPD6, MAP4K3, DNAJB1, ECI2, ANKRD20A11P, F2R, H1-0, PGBDF, LOC100132356, LCN1, H1-8, CHMP5,
HEPN1, ADAMTS5, MIR4261, LMNB1, CLEC4F, LSAMP, CNTN2, MINDY1, DAB2IP, FER1L5, CSNK1G2, MIR519C, DENND3, CLK2, ADAM9, LINC00159, CWC15, KLHL17, IL2RB, GUCA2A, CCDC27, AASDH, FDXACB1, LOC100129518, ITGAV,
METTL24, CYP3A43, MALSU1, IGLL5, FGD3, CRYBB1, MLLT3, MIR484, LMNA, ARL11, GLDN, GARIN1B, CDK2AP2, ITGB5, LGALS2, JADE2, KMT2A, HID1, EIF1, FOXRED2, DGCR8, LSM12, LPAL2, MAN2A2, MIR1252,
KLLN, BHLHA15, HOXC6, AWAT2, CDC45, HCCS, MIR3115, HDAC11, FXYD1, GNG4, AOC4P, ANKRD46, CCSER2, FAM221B, MED12, CKAP4, FLJ31662, CRNDE, SPOUT1, DCP1A, LIAT1, MIR3655, ATIC, FBXL12, FBRSL1,
CELA3B, MEGF9, FASTKD1, BTF3L4, MIR1264, CHAC2, EFHC2, KCNMB2, KYAT3, HRG, EMP3, KCTD21, HSPB8, LAMTOR2, KCTD7, METTL8, CD33, VPS35L, CATSPERT, KLHL32, MIR3935, CDC73, MAGIX, LY75-CD302, HOXA7,
CCDC102A, ADGRA3, BEST2, GCDH, CD27, HTR3A, KRTAP5-11, LOC100506548, MFAP2, CCNL2, CPNE4, CIB4, LCN15, ADGRF3, H3C7, FCMR, MAJIN, GPR108, IFIT2, ERVV-2, ABCC3, MIR22HG, ARHGAP20, LGR4, MIR2277,
BATF, CCDC150, SPMIP5, CCR8, IL22, KRT19, ALAS1, ADGRD1, GCAT, KCTD8, CDK5RAP1, CLEC12A, LOC392232, DNAJC21, CTBP2, LRCH3, GPER1, ATP5MF, DHRS12, ADARB1, LINC02875, ABCB7, MIR4795, DLX5, CASP2,
MLKL, AVPI1, CEP76, INO80D, CDK10, ADHFE1, H4C4, EOLA1, GAS1, FSD1L, CACNA1C, E2F7, KAT8, HROB, MAGOHB, CENPS, LILRB4, ADAMTS9-AS2, CCDC196, FATE1, MFN2, GRAMD2A, DSE, MAP3K21, KCNJ2,
FILIP1, DCLK1, FBXO48, AREL1, LCNL1, KTN1-AS1, CCDC122, SYNE3, KANSL2, MIR628, GBP1P1, KAT2A, MIR549A, AGPAT5, C11orf87, GEMIN4, FNDC3B, HS3ST3A1, MCHR1, EOMES, FBXL6, HCST, COL6A4P1, EFNB2, ARHGAP18,
GLIS2, HS6ST3, GRHL1, LOC63930, BPIFB2, MIR944, ADAMTS3, HAGH, IPO11, CCNJL, CBLN2, DYNC1I2, FRMD3, CYP17A1, FBXO41, LOC645949, MESD, CCDC185, CAP1, HDGFL3, ALDH3A2, F11, AP4E1, HRH3, MIR4499,
CSN3, CDV3, GJD2, ITGAM, FERMT1, MMP11, EXOC6B, EZR, APIP, MAFG-AS1, ARMC12, FMO6P, MIR580, CCDC186, CPVL, BCKDHA, BRWD1-AS1, CCBE1, CRB3, CRIPT, FOSB, H2AC20, BDH1, ASXL2, CTSL3P
